# PD085809

Organism: Homo sapiens
Source: Probes & Drugs

Targets (10):
- GABRA1 (gamma-aminobutyric acid type A receptor subunit alpha1): biochemical pActivity 7.0
- GABRA4 (gamma-aminobutyric acid type A receptor subunit alpha4): biochemical pActivity 7.0
- GABRA6 (gamma-aminobutyric acid type A receptor subunit alpha6): biochemical pActivity 7.0
- GABRA3 (gamma-aminobutyric acid type A receptor subunit alpha3): biochemical pActivity 7.0
- GABRB3 (gamma-aminobutyric acid type A receptor subunit beta3): biochemical pActivity 7.0
- GABRA2 (gamma-aminobutyric acid type A receptor subunit alpha2): biochemical pActivity 7.0
- CFTR (CF transmembrane conductance regulator): biochemical pActivity 7.0; cellular pActivity 7.0
- GABRB2 (gamma-aminobutyric acid type A receptor subunit beta2): biochemical pActivity 7.0
- GABRA5 (gamma-aminobutyric acid type A receptor subunit alpha5): biochemical pActivity 7.0
- GABRB1 (gamma-aminobutyric acid type A receptor subunit beta1): biochemical pActivity 7.0
